Organism: Homo sapiens
Source: Enrichr library UK Biobank GWAS v1
Set type: genes mapped to variants associated with a trait
Resource: https://www.ukbiobank.ac.uk/tag/gwas/

Genes (162):
ABCB5, AHI1, ANAPC1, ARHGAP15, ARHGAP27, ARRDC2, ATXN2, BACH2, BATF3, BCL6, BNC2, C5, CARD11, CARINH, CAVIN1, CBLN1, CCDC66, CCDC88B, CD200R1L, CD247, CHAC1, CITED2, CLEC16A, COL11A2, COL15A1,
COQ10B, CXCR5, CYP24A1, D2HGDH, DAW1, DDR1, DLGAP1, DNMT3A, DUSP22, EMSY, ERBB3, ETS1, EYA2, FAM76B, FBXO45, FCER1G, FKBPL, FLG, FOSL1, FOSL2, FOXO1, GAGE1, GAGE10, GATA3, GLB1,
GNPDA1, GSAP, GSDMA, HECTD4, HFE, HLA-A, HLA-B, HLA-DQA1, HLA-DQB1, HLA-E, HLA-G, HSPD1, ICAM5, ID2, IKZF2, IL2, IL2RA, IL31, IL33, IL33R, IL6R, IL7R, INPP5D, IQGAP1, IRF1,
ITGB8, ITPKA, ITPKB, IVL, JAZF1, KLF12, KLF5, LAYN, LINC02912, LMAN2, LPP, MAST2, MEX3C, MSX1, MYC, NEK6, NFATC2, NFKB1, NFKBIA, NME5, NOS3, NUDT12, OR12D3, OVOL1, PEMT,
PHF19, PIBF1, PIP5K1A, PLCL1, PLEKHO1, PPCDC, PPP1R3F, PRKCQ, PRXL2B, PTGER4, PTPRK, PTTG1, PUS10, RAD51B, RAVER2, RERE, RIMBP3C, RORA, RPP21, RPS26, RTEL1, RUNX3, RYBP, SFPQ, SH2B3,
SKIC2, SLC15A2, SLC7A10, SMAD3, SMARCE1, SMTNL2, SNX27, SPPL3, SPRR4, SPSB1, STAT6, SUFU, TCF7, TDRKH, TESK2, TESPA1, TLR1, TMEM232, TNFAIP3, TNFRSF11A, TNFRSF8, TNFSF4, TRAF3, TRAFD1, TRIM27,
UBAC2, UBE2E2, UQCC2, WDR36, ZBTB10, ZBTB38, ZDHHC12, ZFHX3, ZNF217, ZNF365, ZNF652, ZSCAN9

Gene list: Doctor diagnosed hayfever/allergic rhinitis/eczema 6152 9
